Organism: Homo sapiens
Source: miEAA, miRTarBase mature

microRNAs (18):
hsa-miR-21-5p, hsa-miR-519e-5p, hsa-miR-4686, hsa-miR-3691-3p, hsa-miR-6807-5p, hsa-miR-6072, hsa-miR-8055, hsa-miR-335-5p, hsa-let-7e-5p, hsa-miR-6891-3p, hsa-miR-5695, hsa-miR-670-3p, hsa-miR-4480, hsa-miR-3130-3p, hsa-miR-519d-5p, hsa-miR-3184-3p, hsa-miR-4793-3p, hsa-miR-515-5p

microRNA set: DAAM1
